# TAF7 (TATA-box binding protein associated factor 7) (part 1 of 2)

Organism: Homo sapiens
Source: GTRD 20.06
Method: at least one ChIP-seq meta-cluster of the factor in the promoter, -1000 to +100 bp from the transcription start site

Bound genes (6087):
ADK, ENSG00000224505, CTSA, CEP15, PSMC3, CDNF, TBC1D8-AS1, CYSTM1, MMADHC, ITGAV, CHMP1B, PYROXD1, TIMM50, TMA16, PSMB1, AP003419.2, ARIH1, MTCH2, ANKMY2, ZNF317, SLC35F5, RNVU1-6, PNISR, ENSG00000248925, AL031665.2,
LINC03008, Telomerase-vert, TPCN1, ENSG00000235790, ENSG00000258677, SLC44A1, YTHDF3, AFF4-DT, ENSG00000258674, SLC2A3, AC139530.1, ARPC5L, CSTF2, RPL6, DCTN4, SUPT5H, RPL3, MEIS1, TOR1AIP2, FAM228B, STYXL1, SMG1P3, DUSP4, CD164, B3GLCT,
CWC25, VAC14, LINC00471, VPS25, ENSG00000224043, WDR26, TMEM132D-AS1, ANAPC5, SRRT, ERAL1, ENGASE, PEAK1, LSG1, OSCAR, MRPS7, SPAG5, KLHL32, ATF4, SLC4A7, SBNO1-AS1, AL589843.1, BRWD3, SORD, ZC3H15, DYNLL1,
ST3GAL1, RNF157, ENSG00000264070, POLK, SLC25A5-AS1, RCAN2, ATG10, PRDX5, OGDH, MED21, EEF1AKMT3, CENPW, SAT1-DT, SUPV3L1, RAD21L1, OPLAH, BICRA, ZBED5-AS1, CD80, BX323046.1, FRAT2, RNU2-63P, C6orf89, SMG1P1, ZSCAN5A,
AC092944.1, ZNF135, CNTNAP2, C12orf43, CEMIP, CRKL, H2AC8, RPS12, RPL36, H4C16, LNP1, ETAA1, SMIM2-AS1, ENSG00000280778, NUS1, FRG1HP, LRR1, ENSG00000227634, ENSG00000223546, DNAJC13, SHISA2, SMC4, SRRD, MAGOH-DT, TOMM34,
LBH, TTF2, LRP6, SPC24, MPDU1, ATXN7L1, MRPL11, APOBEC3D, CTPS2, ENSG00000274760, ZC3H12A, UBE2D1, EIF4G2, RTL8C, RILP, LINC01029, AC211476.2, SLC20A1, MKNK2, RNVU1-23, AGK, CTIF, SELENOK, AP1G1, ZNF486,
E2F3, DHX29, DALRD3, PDCD10, TMC6, ENSG00000260093, NFATC2IP, LPCAT4, PCSK5, EXOSC6, ENSG00000232445, KHK, ADGRE2, ZNF709, KMT5A, KANSL2, AL138831.2, SENP6, SNRPE, MRPS21, CHN1, SNORD118, ZKSCAN1, ENSG00000233098, L1TD1,
MAP1LC3B, PKP4, TMEM147-AS1, ENSG00000272195, HSD17B12, CCPG1, CATSPERE, ENSG00000258311, UIMC1, PRPF39-DT, SNHG4, STK17A, NANS, IBTK, MRPL48, PNPLA3, IPO9, ZFTRAF1, ENSG00000247199, ANAPC7, RNASEH1, PRPF31, TOR1AIP1, ENSG00000224086, EI24,
ZNF423, SDCBP, KAT6A, KNTC1, LINC01126, GNAL, SRF, ELOB, PLAG1, FOXM1, UGT3A2, KCNT2, RABGAP1L, MCOLN2, GLCE, RNF2, CDK5RAP1, LOC124900339, CDO1, RN7SL832P, TSPAN10, RABGEF1, CDKN2C, ENSG00000245904, NEPRO-AS1,
VPS26C, ZNF236-DT, UBE2V2, AC009403.2, NOPCHAP1, VPS9D1, GUCD1, TSR1, DUSP15, XTBD1, MAPKAPK3, RAD1, PSMC1, ADAM17, NDUFC2-KCTD14, RANBP1, PUF60, ZMAT1, SDE2, LINC00485, AC090527.3, TRIP11, RPL26, RPH3AL, OTUD7A,
SFRP2, SLC9A5, PNRC1-DT, DCAKD, BOP1, ZFAND1, RPS19, RPS15A, ZNF252P, MIR4727, PCNA, PNMA1, LDAH, SOCS1, BKGD, PFKFB2, CHST8, TWF2, GEM, RPL29, TMEM79, CHEK1, GIPC2, TREX2, ENSG00000223804,
BCKDHA, NUP214, BEX4, SASS6, PAFAH1B3, FAM171B, MEIS2, PDK1, SAFB2, DRG2, SGO1, ENSG00000253853, PKN2, KMT2E, ENSG00000264772, ENSG00000004866, EIF3H, VDAC2, CTNND1, HILPDA, MIR1289-1, MASTL, H2BC13, ENSG00000260669, ENSG00000262583,
GTF3C5, EIF2B3, Z99572.1, DDIT4, AP000781.1, ENSG00000275294, SLC35E1, LSM10, EXOC7, SP4, SIX4, BSDC1, ENSG00000226314, RRS1, UHRF2, GDF15, MRPS24, SHOC2, ZNF629, ZC3H4, HOXB-AS1, RND3, TUT7, PPP2R5A, BBS4,
DPY19L3, AC010761.2, FN3K, COX16, ST6GALNAC3, AUP1, ANO10, ANGEL2, GORAB-AS1, MAP2K3, ZNF582-DT, FXR1, AKAP3, ZNF260, STRAP, MIR4522, H2BC9, C11orf68, RNF6, SNAP23, PIN4, GNL3L, NR1H2, ENSG00000257303, FAM91A1,
TAF9, PLPP6, ZFYVE1, ENSG00000283403, ZHX1-C8orf76, PIF1, RAPGEF1, UMPS, JAGN1, PTPDC1, DCPH1, TIMELESS, HMG20A, CHMP7, MIR4754, RABEP1, FAM222B, SRSF6, ENSG00000260213, PPID, TJP2, ZNF143-AS1, ZNF736, ARID2, RFWD3,
PRRT3-AS1, PNRC1, YTHDC2, SLC44A2, CSRNP1, SEC24D, LAMTOR5, BPTF, LPCAT3, CDCA2, ARRDC1-AS1, RUVBL1, MYCN, MRPS18B, MEX3C, NDUFB4, LINC02684, ENSG00000105793, LRRC8D, WDR41, MPHOSPH9, SCAMP1-AS1, SSR4, AGBL5-AS1, ASH2L,
TSLIG1, STAP2, RNF26, CISH, NOP56, TNFAIP3, LUZP1, MIF, VPS35L, H2AC14, IRF2BP2, SNRPD1, FOXN2, AC024909.1, ATP1A1-AS1, COX7C, MBLAC2, SH3GL2, BMAL2, RBM4B, ZC3H11A, SDHD, ZNF101, ENSG00000249240, PHF3,
FBXO33, HPS5, ARFGAP2, THUMPD1, MARCHF4, ENSG00000233797, MVB12A, APBB2, BBS7-DT, D21S2088E, RNVU1-14, DNAJC10, TMEM258, COA5, AAMDC, CDK11B, MAVS, FAHD1, AACS, ENSG00000249085, PGK1, BPGM, HNRNPM, ZNF821, SRP68,
TTC28, ZNF565, BRD8, EPOR, GANAB, ACCS, AP5M1, GNGT1, MED1, API5, ABRAXAS2, YOD1, RPAP1, IRX2, TUBB3, ELP4, NONO, GRB2, ENSG00000187172, APOBEC3C, RALY, RRP7A, RAB3B, ERCC6L, GTF3C3,
KAT6B, RCOR2, HAUS7, KRIT1, CLN8-AS1, ENSG00000265313, ICE2, ABHD12, ASL, DCAF17, ELF3, PWWP2A, RNF19B, ASNS, ZFAS1, TSC22D4, MIR9-3HG, G6PC3, ANKFY1, NPC2, CD2AP, RNF166, TBCK, MPHOSPH10, BAZ2B,
NDUFB2, STK17B, CEBPZOS, ENSG00000262099, USP3, C9orf72, TUBA1C, SEC24A, MTERF3, GSK3B, PTP4A2, GCFC2, CTDNEP1, SUB1, LPP, EXOSC7, ENSG00000283321, EIF1AD, LHFPL4, ENSG00000270332, NUDT6, MARS1, PELI2, UBA6, PSMD8,
LTA4H, SPRTN, AC010595.1, EGLN3, H1-2, GOT2, CHST4, CCNK, IL23A, VTI1A, MCL1, MED22, HSPD1, PBLD, UBAC2-AS1, AC012313.9, HELLS, PABPC1, ERMAP, LRFN4, RAB1A, AMDHD2, ODC1, INTS6L, STXBP2,
MTMR4, PCNT, RNF38, ENSG00000256966, AL356488.2, SUPT7L, FLNA, NAT1, TRAPPC2, CRHR1, AC087239.1, ENSG00000206828, PRORSD1P, SNORA48, MIR5091, ENSG00000263212, ANAPC2, DRAXIN, TMBIM6, ENSG00000259522, CENPT, PLK4, ANAPC16, PPM1E, TGS1,
UQCR10, WDR48, RNVU1-4, UBA6-DT, IFT38, NUP155, ITSN1, LTO1, JRK, ATP1B3, MTERF4, KRT19, SRBD1, LUC7L, PRMT5, RGS3, SMCO4, MTRES1, ZKSCAN3, SEPTIN2, UBE2D2, TSFM, KIF1A, ENSG00000256377, TICRR,
AC007952.4, RPL5, MTF2, TAF5, PDIK1L, ZBTB34, EIF2AK1, AKR1B1, HCFC1R1, GMPS, TEC, DCTN6, ENSG00000269961, ENSG00000279901, PPP4R2, CCDC15, NOP58, SAV1, SOS1, SLC15A4, VPS11, BAAT, BFAR, RNF220, RIN3,
RPL38, RPL13, RNVU1-1, WWP2, ATXN7L3B, GRPEL2, RCC1, COPS5, VSNL1, BORCS8, SEC31A, TBC1D15, ENSG00000223745, DGCR8, RYK, DUT-AS1, TMEM9B, BCAS2, TMSB10, ADAP2, ZNF526, PPP6R3, MRTFA, AAGAB, KLC4,
MATR3, ANP32E, SUMF2, GSK3B-DT, OGG1, BST2, TYW2, SNORA26, GOSR1, DESI1, LINC01169, MAP2, FUS, ENSG00000164053, INTS12, MYL12A, ZNF75A, PPM1D, COIL, SLC25A28, ATP5MC2, USP9X, B4GALT3, ACAP2, ZCCHC4,
ENSG00000259685, TAF8, RBM8A, PHF21B, NEUROD4, GTF2A2, SAMSN1, RIC3-DT, SMG5, SPAG4, PANK1, ENSG00000256950, LOC124904154, BICRA-AS2, ENSG00000224157, KIAA1191, AKAP8L, ENSG00000216775, SMIM30, TRAPPC2L, C12orf60, EIF2B4, RPS4X, SKIDA1, USF1,
ENSG00000270876, IGLV2-33, MKLN1-AS, GUSB, ZSCAN26, FAHD2A, AC254629.1, TATDN2, AC110769.1, ZNF561, DUSP2, RCE1, HNRNPR, PAWR, GTF2H1, SS18L1, ENTPD1-AS1, RBM45, ALDH3A1, ISY1, SSR3, TNPO3, UXT, XPR1, RBM15-AS1,
DNTTIP2, METAP1, PCCB, SUGP1, SAR1A, RRP1, SLC37A3, GALNS, TM7SF2, RMI1, SLC38A1, NOB1, SNAI1, WDCP, DDX39B-AS1, LACTB2-AS1, INAVA, PSMC5, ENSG00000240790, BCKDHB, GARIN1B, CACNA2D2, ENSG00000270316, ENSG00000272523, CCDC152,
MAT2A, SNORD3D, GLS, KIF23, FUBP1, TTC41P, TIGD6, ELOVL4, ZNF675, CEP250, TMEM177, RTKN2, LINC00678, TRAM1, URB1, ENSG00000228274, KDR, UQCRB, SNHG17, ENSG00000275198, CSNK2B, IRS2, ARL4A, TOB2, PEX2,
ZNF431, SMARCAD1, NGLY1, CHD2, ASAH2B, CAPRIN1, GATD1-DT, TMEM165, ENSG00000227543, VPS13B, ENO1, ELP3, MRPL2, ZNF138, LRRC28, R3HCC1L, KITLG, TFG, TSPYL1, NFYC, DSC2, ENSG00000267179, COPS3, FNDC4, ANKRD36,
MKLN1, ZFHX3-AS1, LCMT2, TUBGCP5, FAM131C, CNBD2, TMEM11-DT, VPS36, FNBP1, ZBTB9, CDK16, XRRA1, MRPL13, MIR3190, LOC124904411, HEMK1, DHX38, FBXO24, NBPF25P, UQCC3, STK3, AL596094.1, RCN2, EIF2B1, ACBD4,
ULK3, MAP2K4, SMCHD1, PRR3, COX19, KIF5B, CCND1, H2AX, ANKRD17, THOC5, PPP1R13L, NDOR1, NDUFAF1, C14orf93, RPS2, MKRN2, ZNF564, ENSG00000267581, LOH12CR2, H1-10, ENSG00000228393, GDPGP1, TST, LGR4, WDR81,
ENSG00000255517, PGP, SCO1, CDC42, MTRF1L, HSPH1, SNX1, ZDHHC6, RBBP7, TACO1, INO80, RBM14-RBM4, NBN, SNAI3-AS1, ECSIT, ELP1, ENSG00000226239, ENSG00000259054, CRAT, DMWD, DDX11L5, XPO1, DMTF1-AS1, DUSP23, TSPY26P,
DGAT1, FTL, AL135905.1, RPL13A, ENSG00000235494, RBPJ, SSR4P1, PRMT5-DT, PPT1, ZNF429, B9D1, C12orf57, ENSG00000275674, RPSAP31, NTMT1, UBA52, COPE, DBN1, ASXL1, H4C6, TTPAL, ELP5, ENSG00000271099, SF3B5, ENSG00000184220,
STOM, COX7A2, ANKRD17-DT, FZD2, USP21, CHTF8, KDM5B, RPL26L1-AS1, MPDU1-AS1, ATXN1L, C1GALT1, TRIM46, MON2, MIR142HG, AC009309.1, RWDD1, RPAIN, NFE2L2, ENSG00000262481, ZNF354B, PLS3, DOP1B, AFG2B, GNB1L, ZNF512,
EPCIP-AS1, YKT6, CCDC8, ASH1L, ENSG00000232098, RFC2, MIR762HG, NCAPD2, ABCD1, OSBPL8, KCTD5, HSPA9, DDX5, CSNK1E, CHP1, CLNS1A, ENSG00000226803, TGIF1, RNF169, TTF1, FAM86HP, ANXA5, GGCT, RNU11, SNORA21,
UBE3A, H2BC4, PBRM1, AC079949.1, ZKSCAN5, ZMAT5, ORC5, SLC7A7, SNHG12, CD55, TRPC1, FBXW11, AKAP1, EIF5, FEN1, ZNF274, SUGCT, ALOXE3, GABBR1, MRPL37, LRIG1, IRAG1-AS1, ZNF700, RBX1, DANCR,
TRA2B, YBX1P7, REXO4, SLC9A1, DDX27, SLC1A5, ENSG00000277602, SMTN, TUBGCP3, RPL34-DT, PIGV, BAZ1B, DNAJC2, ATF7IP, COQ9, H3-3B, ZCCHC10, LOC124900275, TSC22D2, SNORD28, ENSG00000258924, APTX, UGP2, ENSG00000224032, ENSG00000262302,
ARID1A, ERCC3, NR1H3, MYBL2, RPL22L1, RPL11, ERV3-1, WDR25, NPW, DDX56, INTS9, MTG1, INTS7, CLDN7, NAA50P2, AC100835.1, MLH1, YIPF3, DDX1, ZNF678, PTPN1, PPP1R15A, RAB17-DT, RNU2-64P, ZBED5,
UGDH-AS1, MIR5087, MDP1, GDF5, RNF103, CYC1, MTHFR, GTPBP8, AL033528.2, PRR14L, EBPL, PBDC1, PRMT2, MAGED1, ENSG00000272146, RPL23, SELENOOLP, ENSG00000267905, TJAP1, PEX14, ARMC8, ZCCHC17, PSMF1, TTC17, SNORA78,
MOCS3, MAPK6-DT, TADA3, AL355297.3, DBI, SLC7A5P1, MIDEAS, SFRP1, EIF2D, ERLIN2, AF129075.2, CRIM1-DT, PDCD6, ILF3-DT, KLF3, DNAJC11, BRD2, CYCS, RAB12, ENSG00000237945, PDCD6IP, CITED4, UBE2Q2P1, RNU1-155P, ZNF143,
ZNF433-AS1, RALA, NUDT9, RSRP1, PSMD3, PLAA, PPIL6, DPH6-DT, PABPC4, H2BC14, PFN1, CCDC57, LINC02476, SLC49A4, TMEM18, AC084082.1, RPS15, SLX4IP, AIMP2, ZBTB26, PEX13, SNORD55, ENSG00000213888, WNK1, STX16-NPEPL1,
GABRB3, ANKHD1-DT, SETD3, SRD5A3-AS1, SLC30A6, PTER, CBX3, GABPB1, ENSG00000262879, H2BC5, FRMD6, ZNF644, H2AC10P, H4C11, ZNF354A, AC015912.3, RNA5SP60, HNRNPK, ASB1, ABCA17P, FOSL1, MIR4449, ENSG00000280403, ZNF621, AL034548.1,
PTPRK, NAA60, CHMP6, TBPL1, PRDX6, OSGEPL1, TRA2A, LIN28A, CDC37L1, HROB, SCAI, BCLAF1, DST, YWHAG, SPX, NABP2, TRIM23, SMOX, MTARC2, CTNNBL1, SYNRG, CTH, G3BP2, MIR4766, JADE1,
MPST, STK35, UBTF, MAF1, SEC13, MALAT1, UFC1, CPAP, UQCRC2, NKAIN4, OS9, FNIP1, KDM4C, CFAP410, DCAF16, LOC105370921, LOC100996437, NGFR, AP005328.1, ARHGAP24, KPTN, MRPS10, BANF1, GPKOW, LZIC,
SUPT6H, RUSF1-DT, ENSG00000248275, B3GALT1-AS1, HSF1, PNP, FXN, MORC3, IPO4, ZNF808, OXA1L-DT, METTL25, LRATD2, ACOT7, NF1, SKI, SMG8, LINC00620, SLC7A5, ENSG00000213160, DNAJB9, IGF2BP3, NRBF2, ENSG00000273106, ZNF296,
LINC00052, CCNT2, ROBO3, ZNF623, CPEB4, FEM1C, CDK8, DNAI7, BRD10, HADHB, PRDX1, VASP, ENSG00000245910, SRPRA, DHX36, DDX41, NELFA, TEFM, ZNF514, LINC00240, RASL11B, AC015574.1, TMPOP2, RHNO1, BCORL1,
SNX5, DHFR, PTPRN, LMAN2, RPL31, AC017104.3, ZNF771, RAB11FIP1, THAP11, THAP9-AS1, PIM2, FBXO38, RACK1, KIF23-AS1, ALG10, BLM, P4HA1, ZBED11, TMEM242, C6orf47, AL034428.1, ATXN10, PMF1, SPTBN1, ENSG00000237643,
ITPRIPL1, HNRNPH2, CCDC117, BRD3, CCDC183, WASHC5, MACO1, ENSG00000258101, MRPL32, TPBG, AP4M1, LINC01844, ANKRD40, G3BP1, ZNFX1, STAU1, TMEM60, SLC4A1AP, EMG1, EIF5A, EFTUD2, EEF1G, CARD8, TAB1, RPL17-C18orf32,
NUFIP2, ALDH16A1, DNAJC9-AS1, GARRE1, SNX17, EXOC6B, HELB, ATXN7L2, NCBP2AS2, H4C8, PTGES3, GMFB, AC114956.3, EHMT1, PUS1, RTN3, MIDN, HBE1, FER, RIMOC1, TUSC3, AC084125.1, GFER, ENSG00000262352, EEF1E1,
DNAJC30, PET117, PCTP, CYRIB, TNRC6B, FAF2, ENSG00000267676, ENSG00000257355, BLOC1S1, C3orf52, HERC3, RERE, BRD1, UQCRFS1-DT, ENSG00000231802, ENSG00000259316, EXOSC8, YPEL3, RPE, MBNL1, FMC1-LUC7L2, RIC1, SGMS1, EFNB2, PRRG2,
TMC7, DUSP19, CFDP1, RBM3, IMPACT, IGF2BP2, GLRX2, ENSG00000273269, PCK2, MCEE, RAB28, PAAF1, ZNF800, ZNF528-AS1, MTAP, DMAP1, YWHAE, VGF, BMS1P4, DAZAP2, H4C12, ENSG00000272525, NSD1, TTC4, PRAG1,
MRPL9, SRRM2-AS1, RAB30, ERRFI1, FEM1A, TP53, MTMR2, ENSG00000264545, SDCBP2, ENSG00000260608, ENSG00000133961, BBLN, EEF2, POGLUT1, ZSCAN23, CXADR, CALB2, D2HGDH, ATP8A1, UBE2C, AMD1, PRAME-AS, TNRC18, MND1, ENSG00000261202,
PRELID3A, RAB5B, SYAP1, CA11, CARS2, UQCC6, CCDC80, FOXRED2, PEX1, XKR6, TECR, ETHE1, NUP133, QTRT1, CDCA5, SNORA16A, LYPLAL1-DT, SDC4, NAGK, SOD2, TAFA4, IER3, TRAPPC4, ZNF580, HNRNPDL,
ENSG00000226864, PRCP, GTF2IP12, PAIP2, CCT6P1, KLLN, MDM4, FAT1, TATDN1, FIZ1, RNF11, ENSG00000259053, DMC1, ASB16-AS1, ARPC4-TTLL3, LOC105373888, MFN2, CALM3, SENP5, CCDC43, LRPAP1, INSIG1-DT, DDX23, CEP70, TPD52L2,
STAT2, HDAC1, SLC7A11, ZNF789, IGHMBP2, SRSF11, ERO1B, ACACA, RBMS1, PDCD2, KDM1B, BIVM, AC012676.3, IPO9-AS1, EEIG1, RNU6-826P, CCZ1P1, PGF, RPS16, STAG3L1, ABI2, PIM1, EWSR1, TGOLN2, ANKAR,
ENSG00000263917, TRIB1, TNRC6C, ZNF217, TUBB4B, JUNB, LINC01446, EP300, FSTL1, FAAP100, GEMIN6, SLC39A3, TADA1, TUSC2, DNAJB11, CHRNA5, ASAH1, NEO1, AIP, SLX9, WDR47, KDM2A, CCN2, ENSG00000255136, RAF1,
PCNX4, AGPAT4, MRRF, ECI1, DYNC2I2, TSPOAP1, RPS20, TERF2, GTF3C2-AS2, VCPKMT, PRKCQ-AS1, AF111167.1, AL357314.1, ISCU, CPNE3, ZNF414, USP28, AC115618.1, CORO6, ENSG00000233509, ESF1, FAM162A, ENSG00000273596, TPI1P2, MIPEP,
COA7, ZBED6, CD68, ZNF843, LOC100652758, CENPH, BPHL, ENSG00000260519, OSBPL3, POGK, ENSG00000228288, NUP205, TSN, LRRC49, ZBTB4, SNRPD2, ENSG00000224418, LYRM1, CADM1, EEF1A1, TXN, CPSF1, SNRPB2, NUP54, MMP11,
HSPA14, BMS1, LINC01572, ZNF100, GUSBP2, DIP2B, ARFGAP1, IPPK, UBE2F, CIZ1, RAD21, CCDC12, AC110769.2, AC073263.2, AC119427.1, ING4, TJP1, SDAD1, DPH5-DT, AC005523.1, GET3, SBDS, ATXN2, H3C6, C5orf15,
ENSG00000261220, MRPS27, ENSG00000260806, TMEM219, PIGL, PLAC9, PARD6B, ALKBH1, AP5Z1, RBM48, MFSD11, PHYH, ENSG00000267422, GADD45G, ENSG00000258592, ADNP, FAM13A, RAB11B-AS1, MIR5011, AGFG2, ENSG00000223797, ENSG00000279601, SNX18, ENSG00000267321, SNHG18,
CREG1, IDS, LONP1, AC098934.4, IPO7, FBN2, H2AZ2-DT, CRISPLD1, HIRA, ARMCX4, RAB11FIP4, CARHSP1, ENSG00000280671, RRN3, C1orf174, LRP12, ZNF346, HDAC4, IPO11, ENSG00000261130, CSTB, GLUL, CCDC97, PSMD4, AL591030.1,
ENSG00000272994, ASXL2, CDKN3, CLCN3, HACE1, PINX1, TMEM192, ATP2A2, TADA2A, NKD1, IVNS1ABP, ZNF528, ARHGAP29, RANBP17, RAE1, KRR1, ZNF425, DANT2, SREBF2, SPMAP2L, REXO2, SLC25A6, EFNA3, PMM1, PUM1,
FMNL2, BRF2, TM9SF4, SMO, RXRB, AC087752.3, PKM, AC100793.2, NLRP6, ID1, MIR3189, MYL5, SAT1, TOE1, TRMT13, SLC19A2, SNRPD3, GNG5, PLA2G4E-AS1, DRC9, ITGB4, CPNE7, UPF3A, VPS51, ECD,
ZNF875, ENSA, ENSG00000234685, GLRX3, RNA5SP155, ENSG00000269307, NDUFC2, ZNF24, PLEKHO2, DUSP5, MCM4, MTBP, ITPR1, PRRC2A, ZCWPW2, RNF168, TWF2-DT, PACSIN2, DTHD1, MRM3, USP32, DOCK7-DT, ARID4B, ZFP69B, RFC5,
RCC2, ENTR1, NCAPG, SPHK2, MRPL39, RPN1, SARNP, ZBTB1, PANK4, NEFM, PARL, ENSG00000224730, DDX11L10, RNH1, ISY1-RAB43, MRPL27, ZIC2, ARRDC3, AFF4, NFKBID, CLK3, SNORD12C, RNF181, GET4, CHCHD2,
ENSG00000265818, VRK1, RPL26L1, PDXDC1, TMUB2, COQ3, FGFR2, CLHC1, TMEM50A, DBT, ID4, ING3, HBEGF, JSRP1, EPHA7, RABEP2, CRYZL1, LDB1, CKMT2-AS1, IER5, TXNRD2, COX20, RRAS, GPN3, CASKIN2,
ENSG00000256206, MED24, TEX22, ENSG00000169084, PCGF3, PODXL, DHRS1, MYO1E, ATL2, LYN, TIMM17A, ENSG00000229947, NUBPL, ZNF718, MAP2K2, MAPK1, ST3GAL2, PMPCA, CDYL, SF3B1, SERP1, MRPL54, NMNAT1, LINC02193, CYP3A5,
NUP37, DENND10, NFKBIZ, OST4, ACTR3, SNAPC1, ENSG00000244879, YWHAZ, CCDC88A, TSPOAP1-AS1, APMAP, MRPS18C, LINC00886, H2AC4, FANCL, SLC25A5, ENSG00000275646, ZNF511-PRAP1, ING5, ACACB, NDUFA11, ENSG00000261514, LINC01194, AGMAT, NOL11,
RMND5B, ZSCAN12, AL360012.1, SYT5, KIF20A, SNORD13, TNPO1, ZSCAN31, THAP10, AHSA1, RAG1, UTP3, METTL1, ZNF532, PIK3R4, HLTF-AS1, ATP10D, SELENOW, DNAJC8, LINC01816, QRSL1, CNIH1, EXD2, ZNF213-AS1, PPAN-P2RY11,
SRP54, PNPT1, H2AC11, ENSG00000279744, MIA3, ENSG00000186184, ALG5, PDXP, RBM12B, AP000769.2, MIX23, H3C4, RPL18A, VPS26A, MCM9, MICB, PRPF40A, TCF12, CROCCP2, GTF2B, MAFF, ENSG00000272438, MCM7, BTBD1, H4C1,
HES1, MED6, TSEN54, MRPL51, ENSG00000111780, KIDINS220, HUS1, WARS2-AS1, ZNF587B, MIR130AHG, PRDM15, ENSG00000167774, TROAP, RPS27L, OFD1, MCUB, RESF1, HPF1, USP38, TSPAN4, PSMC6, IRF2BPL, EXD3, ENSG00000255254, PHLDB1,
ZZZ3, MAP3K7, TMEM50B, NSD2, LINC03065, CLCN7, TMEM18-DT, TLN2, ZRANB2, CHST6, TANK, PPIF, AL049780.2, MON1B, ENSG00000253695, DFFA, ORC6, LMF2, EXT1, RAB30-DT, CITED2, SLMAP, ID2-AS1, NUP62, GPAM,
FAM204A, ZCCHC8, LOC124904631, DPM1, POLR1F, BAIAP3, SSBP2, TXNIP, EXOSC3, LIN7C, ENPP3, MIR3153, CWF19L2, AZI2, CBLN3, TAX1BP3, WDR77, CDHR3, ENSG00000278773, PITPNC1, ENSG00000226756, CDKAL1, SNHG15, KSR1, HNRNPH1,
SCRT1, DIAPH1-AS1, TSSK6, AC008572.1, PTCD1, WAC, SATB2, MCM2, PARPBP, PVT1, ABCD4, ANKRD10, ENSG00000244573, TEN1-CDK3, GINS3, ERCC1, CRADD, MITD1, KLHL7, CENPI, ALDOC, COQ8A, AC106028.2, KLHL12, BMP2K,
GABRQ, LSR, QDPR, PPP2R5E, SNRPN, LLPH-DT, CAMLG, ENSG00000262660, UBXN2A, LOC105372295, ENSG00000196951, AC117394.2, THUMPD3-AS1, AGK-DT, LAMTOR5-AS1, NRSN2, PFDN5, TRIT1, ENSG00000254929, CRYZ, RBBP6, RPS3A, ZNF10, GLCCI1, NAP1L1,
CREB1, TAF1, RPS6KA5, TAOK3, LDHB, TVP23B, GPSM3, GADD45B, C14orf119, SDCBP2-AS1, ENSG00000223635, ZEB2, PWP1, BEND3, H4C4, WDR4, AC009812.1, MIB1, SYCE2, H2BC26, DIAPH3, AASDHPPT, POLR3D, TBC1D14, UBE2L5,
LINC03143, RAB4A-AS1, IKZF3, SLC30A9, ENSG00000226043, MLST8, SMIM12, RBM39, PEX3, NUDT1, TMEM87A, RMDN2, PEF1, METAP2, COPB1, UQCRB-AS1, KHDC4, ZNF524, CLDN16, EPC2, SNORD58B, ACADM, SCNN1A, GUK1, AZIN1,
ENSG00000254140, ENSG00000225510, IFT80, ZNF140, RPL28, GRB14, SDHC, SLC30A6-DT, AC026691.1, PNKD, ELF1, PPP1R8, SNAP25-AS1, DERL2, NAGPA, PSMA7, HILPDA-AS1, DNAJA3, ZSCAN2, PPFIA3, DPY19L4, MYCL-AS1, ENSG00000234509, ZNF426, CTNNB1,
RAB4A, MRPS30, H2AC17, CD69, AC145285.3, PCDHB2, MIR4713HG, DRC10, POLR2M, ENSG00000273184, GOLGA4, CUL3, PPP1R2, ADGRV1, LARGE1, QRICH1, PPP1R3B, JMJD1C, PAXBP1-AS1, IMMP1L, ERLEC1, PAK4, PPIA, CTU2, SNHG25,
DYRK1A, CAPN14, KDM3B, AL109811.4, ENSG00000124224, DHRS4-AS1, H2BC18, USP40, ARF1, YWHAQ, LOC105376944, RABL3, PMS2P4, PCDH10-DT, IMPA2, MIR4756, AC132872.1, RPAP2, PISD, PLEKHJ1, SLC35B2, PPP1CA, B3GALT4, CAB39, CALR,
OXNAD1, ATP23, ENSG00000283201, WSB1, PHTF2, PCLAF, ENSG00000260007, NAMPT, RPL21, ENSG00000227775, CSE1L, TEDC1, VASN, PTPN13, TKT, BCL9L, RPS28, MRPL42, SNURF, LOC124904695, BAZ1A, TIGD1, CANX, CRLF3, HAUS5-DT,
TRMT112, RPL19, CPE, ZNF280D, PCIF1, ENSG00000239523, POLQ, MDH1B, ENSG00000181135, ABCB7, ENSG00000225806, RABGGTA, FRS3, KCTD13, LTBP2, SOCS4, MPC2, NUDT16, RSRC2, JPX, AP001412.1, CHAF1B, WDR5B, CWC15, ZNF267,
TIMP3, ATAD2B, CSNK2A1, RINT1, PCLO, PHLDA1, MCRS1, NMRK2, FLNB, TM7SF3, PARP16, CPED1, CCDC138, ENSG00000228709, TENT2, TOP3A, MYNN, ADRM1, MRPL19, PHC3, SLC25A4, UTP4, RNVU1-15, NUAK2, BICRAL,
APP-DT, ZSCAN16, ENSG00000238290, ZNF609, SEC11A, CUL4A, ZNF273, ZNF84, POLR1HASP, ST3GAL3, COPS4, NFU1, ZNF550, AIG1, XNDC1N, HIKESHI, AC105137.2, MOB4, AIDA, EIF4B, GOLGA3, CHGB, TMEM170A, CABYR, RPL32P3,
CBR4, ZFPL1, SNIP1, ZNF8-DT, SYN2, GPC4, PTMS, AAR2, SPSB1, SCFD1, TMEM106B, UBR5, CS, CSNK1G3, ZNF398, UBIAD1, ENSG00000239985, STAG1, PEPD, TRNT1, IK, NDUFAF5, SYN3, LARS2, RNU5B-1,
MED4, TPRA1, DNAJC25-GNG10, KBTBD4, CSTF1, VPS52, POLR3G, KHDRBS1, PSMG1, CDC73, LMBRD1, ITPR1-DT, TMEM128, MVD, PGM2, AL353771.1, TRIAP1, ISCA2, COPS8-DT, AIF1L, TNFRSF12A, MIR191, SLC25A51, EME1, LTBR,
DNAJA1, DEDD2, MEF2A, DDX31, EIF4E, NHSL3, NRAV, PUS10, NIPAL1, SNRPA1, RNPEP, MGAT1, POLM, AC233992.3, ENSG00000272980, GTF3C2, SLC25A12, ZNF69, EIF3A, INTS15, VSIG10L, ADAT3, SEPTIN7, YPEL1, HSPA8,
FASN, ING1, ENSG00000272916, CLIC1, POLR1H, ILF3, LATS1, ZNF541, CIB1, UGDH, MRPL40, COMMD1, ASB6, ENSG00000269054, LINC02882, ZNRF1, PSRC1, BFSP1, SYNJ1, CFAP119, PXT1, ZNF826P, TBC1D8, LOC105372321, ENSG00000152926,
SPCS1, ATG12, GAREM1, TOB1-AS1, PRPF40B, PSMD1, RAD52, CUEDC2, WDR54, VPS18, UBE2D3, NOL10, ENSG00000120709, AFMID, ENSG00000280367, NINL, RPL9, PASK, RECQL5, KRT18, TFE3, NXT2, ZEB2-AS1, AIMP1, FOSL2,
RBM10, MRPL46, RN7SL2, SLC39A13, WDR75, FKRP, ZNF706, SNORA7A, AC010487.3, RPPH1, RNU1-2, TMEM230, ENSG00000283515, ENSG00000229291, TAF12, AHNAK2, SFTA2, SNORD48, UBOX5, AL645939.4, ENSG00000280987, ZMYM1, RNU7-1, INO80C, ZNF410,
NOP53, ZNF768, USF2, ZFP36, FRAT1, ENSG00000279283, BRMS1, HMMR, ARRDC3-AS1, MRPS30-DT, MMS19, INTS3, ZNF77, FAABTP, GAS5, ENSG00000271784, TSNAXIP1, HMBOX1, TAF1D, RAB18, SEMA5A, ALDH1L2, DPP8, ARF3, PDIA4,
TSEN15, ANAPC15, KIF5A, GPCPD1, MMP17, UGCG, TTK, ZNF235, TAF15, ZYG11B, CZIB, TRPM4, KHNYN, STX16, RBM5, NME4, GOLPH3, ZNF626, CHD1L, AC114488.3, AC068205.2, PLEKHA8P1, LRRC61, HSPE1, ARFGEF1,
CFAP68, LOC105377134, WDR33, MED7, AL590714.1, TAFA2, UMAD1, SNORA14B, WBP11, EMC2, TZMP1, CCNB1IP1, RPS6KB1, ECE2, AC110285.6, SNHG8, ENSG00000235354, LAP3, ERBB2, FBXL19, THAP5, ART5, ENSG00000272931, CHKA, HBG2,
NDUFC1, RELL1, TMEM69, TAGLN2, EPB41L4B, CHUK, DR1, TUBD1, FSIP2, CORO1C, EXOC4, ALG3, RSF1, ENSG00000283352, RPTOR, GAPVD1, ENSG00000245958, HEATR5A-DT, EIF3B, ENSG00000277599, ZNF598, FOS, TRPC4AP, NR1D2, RPS4Y1,
FDXR, RNU2-5P, MED13, NRF1, NMBR, ENSG00000269038, MIR4515, VPS13D, ENSG00000196826, KDM1A, PLK1, RNU5E-4P, SPRY4, HNRNPA1, RIPK2, NEMF, EGLN2, KLF7, UBXN4, TDG, HNRNPA2B1, ZNF92, TPMT, FASTK, ZNF784,
DBR1, USP47, APELA, TLE3, DYNC1LI2, NRDE2, TDRP, ENSG00000181222, AC092295.1, NECAB3, RPS6, IGFBP5, ENSG00000227946, PSMB5, SLC38A2, ARHGAP1, CHM, MSH5, ENSG00000227036, ZNF207, SBNO1, ENSG00000269107, UBA2, GRN, TCERG1,
ARL6IP6, MIR1302-3, ARSD, FDFT1, RPS21-DT, CRACD, FAM187A, MAST4, AC016738.1, PKIG, ENSG00000196605, INTS1, ANKIB1, HSPA5-DT, THAP7-AS1, IFRD1, ENO1-AS1, CHCHD10, SNX8, HNRNPU, OSER1, RBM22, MRPS28, SNORD54, PNPLA8,
CD101-AS1, ENSG00000269514, LRCH3, SLC38A9, UBE2A, MINDY2-DT, ENSG00000279865, SOS2, H2BC10, TPH2, ALKBH2, ZNF830, ENSG00000282988, EPM2A-DT, RNU5E-1, POLR2H, ENSG00000166848, RPS7, CSTF3-DT, OSBPL9, UNC13A, DDX42, ENSG00000144455, PHRF1, ENSG00000279886,
GNL1, FAM81A, ATP11A, ENSG00000215154, CPSF2, DDX51, THAP9, ENSG00000283563, CALM1, TLL2, AC011815.1, POLR3C, OAT, SMAD1, EHD1, ENSG00000258957, SHLD3, MRPL21, TM2D2, RNU2-2, KGD4, EXOC8, LLPH, SNORD42B, SLC20A2,
SHF, USP14, NIF3L1, RNF216, ABL1, AHR, EEF1D, EIF3J-DT, MBTPS2, IGFLR1, MBTPS1, AC073957.1, HUWE1, KANSL3, FAM3C, TIMM8B, COPB2-DT, ANKRD50, TUBGCP6, RPRD2, PLSCR1, NKTR, MELK, LFNG, TPRN,
PCSK2, KCNK5, ZNF16, GADD45GIP1, OCRL, NANOS3, ENSG00000233937, SLC35A3, AL627171.1, BASP1-AS1, RNU1-148P, ERH, SPATA2L, MRFAP1L2, NLRP1, LOC101929566, SRM, CDC25C, REXO5, SETD5, NOL6, COXFA4L3, PMEL, ENSG00000276388, MAPDA,
PLPBP, ACIN1, SRRM2, BTG2, NSUN6, HSP90AA1, ENSG00000273015, SNORA24, SMARCAD1-DT, NME1-NME2, CACFD1, SSNA1, PPAT, MDM2, THOC2, RMP64, HSPA2, RIDA, GOLGA7B, OGT, DPH5, TRIM28, CDC20, ATG16L2, ENSG00000276805,
ENSG00000283590, XIST, EGR1, IST1, AC008686.1, HSPA2-AS1, BASP1, VLDLR, LARP7, JAK1, SUGT1P4-STRA6LP-CCDC180, RNU12, SOX2, KCNH6, SLU7, TRNAU1AP, ASIC3, DCAF15, AHCYL1, EIF1, SPESP1, ABT1, MXD1, RAB34, BBS1,
LRPPRC, HEXD, ZNF593, PMPCB, DHRS7, MCM5, LOC105377329, CEP68, RHOT2, EPHX2, ZNF141, PPIL3, LRCH4, STIL, SSR1, ATOH1, SNORA73B, DCUN1D3, UBAC2, TUFT1, ZDHHC3, MEGF9, PPP2R1B, RPL27A, LINC01970,
RNASEH1-DT, ABHD11, DDI2, ENSG00000258539, FAM138E, ATP5F1B, LOC100419928, PPP4R3B, CNPY2, VAMP8, LMF1, PARP2, RPL39L, ENOSF1, SGK1, MAPKAP1, WDR45B, TMEM14C, ENSG00000282413, TRGV7, AC006116.9, MIR367, ZWILCH, VIPAS39, NARS1,
ASF1B, PGBD5, GTF2I, OBI1, FAM43A, TYW5, DIDO1, SYNCRIP, RASAL2, ZNF440, RSPO2, ENSG00000279584, PSMD9, HNRNPF, C8orf76, ABI1, TRMT11, SEC22B, SLC45A4, ITGA7, ENSG00000271853, ACTR2, DDX17, ENSG00000230658, HMGA1,
STIP1, MYL6, PROCA1, H4C2, FRA10AC1, PIAS4, ZBTB37, CSDE1, ENSG00000273129, CHURC1, GMNN, SH3YL1, HNRNPL, ERP29, AC008763.1, CFAP20, SYNE1, CEP131, PAQR3, H2BC12, TAL1, SLC36A1, AGPS-DT, COQ5, SQSTM1,
CASP9, ENSG00000270299, ACAT1, NCOA3, LSM5, P4HTM, ENSG00000259080, IFT56, TMEM41A, Z93930.2, SEC14L1, PSMA3-AS1, TOR1A, THY1, BTF3L4, PPP1R12A, ATPSCKMT, RAB27A, NBEAL1, PSMD11, MAPK8IP3, ATE1, ZNF451, ENSG00000269921, CAND1,
ADH5, IMPA1, TOR1B, COMMD4, TMSB4X, HTRA2, SNRNP48, RNF34, IL5RA, BCL2L13, ARMC5, METTL18, IKZF5, TSSC2, PTP4A1, CIRBP, MED8, MAML1, TRCR1, CETN3, ENSG00000223653, BRIP1, AC009961.1, TTLL9, SNF8,
ENSG00000255992, ADAT1, RELT, DNMT3A, TLK1, PFKM, ENSG00000228782, EIF3D, TOMM5, PDHX, PFKFB3, GTF2IRD1P1, RYR2, RRM2, SNORD104, FGD5-AS1, ENSG00000280161, AHCY, TMEM70, MED23, RBBP4, ENSG00000132204, RPL36A-HNRNPH2, KRTCAP2, EIF4G1,
CASP2, SCAND3, USP48, FRG1-DT, H2BC16P, ZNF517, ENSG00000268186, CDC26, SLC2A8, PMS2, KNL1, MIS12, AGFG1, KRABD5, ENSG00000255568, MED17, RND1, ZNF670-ZNF695, H2AC6, NXF1, UBALD1, GPBP1, PPIL2, CRK, SESN2,
ZBED8L, USP38-DT, LOC105369885, PARGP1, PUM2, ZNF253, ENSG00000276784, PTGS2, POLE4, MTREX, ENSG00000274259, STXBP3, PTPRG-AS1, FKBP8, ENSG00000247324, SPTLC2, ADGRL1-AS1, TTC8, SPAG7, NEMP1, ZNF225, PHPT1, RPS29, RNU5E-6P, DHX30,
PIDD1, PPP1R37, CPB2-AS1, ENSG00000255292, AP002433.1, LINC01089, CRBN, PCMTD1, DDX3X, ENSG00000156273, IKZF4, SNHG20, SINHCAF, PIN1-DT, COQ10A, MIR302CHG, GATM, ZNF732, RTN4IP1, LIN28B-AS1, NDUFA12, LYPLAL1, TMEM147, MEPCE, MRPS14,
BAD, SIAH1, ZNF778, NDUFV2, GAK, IL23R, TFAP2A, CLPB, EPHB2, TMED9, ERVK3-1, EIF4A1, APOB, PRKAA1, TSTD3, GADD45A, HELZ, ENSG00000282836, DMAC2, SRSF5, POLR2J4, PSMB4, NIPSNAP2, TMEM200C, CCDC144NL,
ENSG00000281311, NAXE, ZNF134, YIPF2, RPL22, GLUD1P3, PRMT1, DDX19A-DT, BCL9, TBC1D19, USP8, SNORD95, GPR107, RNU5A-1, FOCAD-AS1, MIF4GD, TMCO1, NOCT, MDH1, NFATC4, PRMT2IP, LIG4, RNF10, PTMA, CHD4,
UFL1, BRAP, CHD8, TXNL4B, DIP2A, HS2ST1, MAPK10, TIA1, AC073314.1, TMEM217, AP3S2, AUH, ZNF22-AS1, VAMP4, RPL39, FSIP1, SLCO1A2, TLCD5, ZNF791, NR4A2, PRRC2C, RGS5, RNVU1-34, LOC124900372, CCNYL1,
RBM14, CSTF3, INTS13, FKBP3, ZMYM2, PCBP1, ARAF, RNU5D-1, DCP2, USP34-DT, NDUFA6, CHID1, PCID2, SPNS1, FANCD2, TOB1, ENSG00000254635, IGF2R, ENSG00000264538, ENSG00000260475, GNL3, DEPDC5, TRAF3IP2-AS1, ZNF160, RBM15B,
CAB39L, EPB41L2, TAF3, ENSG00000227540, ATG9A, SLC10A3, PIERCE1, LOC105372705, ARMC1, AL138831.1, POMP, DDX55, BTG2-DT, NYAP1, SUMO3, GUSBP1, CCNB2, CACHD1, ZNF746, ATN1, PDE4C, RAP1GDS1, TMED2, P4HB, SH2B1,
MBD4, GLUD1P2, PSEN1, LIN9, ENSG00000141979, ENSG00000260282, HIRIP3, IVD, PYURF, KAT5, MED9, TNFRSF1B, ACYP2, ENSG00000268400, GRSF1, NDUFA2, SFR1, REXO1, ENSG00000214189, DLL4, TESK2, ATP6V1B2, ZNF513, GABPB2, ADPRS
